Organism: Mus musculus
Source: Mouse Genome Informatics, Mammalian Phenotype annotations of single-gene genotypes

Genes whose perturbation gives this phenotype (53):
- Abcc9 (ATP-binding cassette, sub-family C member 9): Abcc9<tm1Cfb>/Abcc9<tm1Cfb> PMID:12122112
- Ace2 (angiotensin converting enzyme 2): Ace2<tm1Cof>/Y PMID:16878172
- Acvrl1 (activin A receptor, type II-like 1): Acvrl1<tm1Enl>/Acvrl1<+> PMID:26398936
- Add2 (adducin 2): Add2<tm1Feb>/Add2<tm1Feb> PMID:10988280
- Agxt2 (alanine-glyoxylate aminotransferase 2): Agxt2<tm1Lex>/Agxt2<tm1Lex> PMID:23023372
- Asb4 (ankyrin repeat and SOCS box-containing 4): Asb4<tm1.2Cpat>/Asb4<tm1.2Cpat> PMID:27821757
- Cacna1b (calcium channel, voltage-dependent, N type, alpha 1B subunit): Cacna1b<tm1Ksw>/Cacna1b<tm1Ksw> PMID:11296258
- Chga (chromogranin A): Chga<tm1Skmt>/Chga<tm1Skmt> PMID:16007257; Chga<tm1Skmt>/Chga<+> PMID:16007257
- Comt (catechol-O-methyltransferase): Comt<tm1Kara>/Comt<tm1Kara> PMID:18469803
- Corin (corin, serine peptidase): Corin<tm1Qwu>/Corin<tm1Qwu> PMID:15637153
- Crhr2 (corticotropin releasing hormone receptor 2): Crhr2<tm1Klee>/Crhr2<tm1Klee> PMID:12032352
- Cth (cystathionine gamma lyase): Cth<tm1Liwu>/Cth<tm1Liwu> PMID:18948540; Cth<tm1Liwu>/Cth<+> PMID:18948540
- Cul3 (cullin 3): Cul3<tm1.1Arte>/Cul3<+> PMID:26286618
- Cyp4a10 (cytochrome P450, family 4, subfamily a, polypeptide 10): Cyp4a10<tm1Jhc>/Cyp4a10<tm1Jhc> PMID:16691295
- Drd5 (dopamine receptor D5): Drd5<tm1Sib>/Drd5<tm1Sib> PMID:12486173
- Eln (elastin): Eln<tm1Dyl>/Eln<+> PMID:14597767
- Fkbp1b (FK506 binding protein 1b): Fkbp1b<tm1Syf>/Fkbp1b<tm1Syf> PMID:11907581
- Fstl3 (follistatin-like 3): Fstl3<tm1Alsc>/Fstl3<tm1Alsc> PMID:17229845
- Gata5 (GATA binding protein 5): Gata5<tm1.2Nemr>/Gata5<tm1.2Nemr> PMID:26617239
- Hras (Hras proto-oncogene, GTPase): Hras<tm2Xbr>/Hras<tm2Xbr> PMID:18483625
- Hsd11b2 (hydroxysteroid 11-beta dehydrogenase 2): Hsd11b2<tm1Yko>/Hsd11b2<tm1Yko> PMID:10074485
- Irs1 (insulin receptor substrate 1): Irs1<tm1Tka>/Irs1<tm1Tka> PMID:9541510
- Kcnj8 (potassium inwardly-rectifying channel, subfamily J, member 8): Kcnj8<tm1Sse>/Kcnj8<tm1Sse> PMID:23974906
- Kcnk6 (potassium inwardly-rectifying channel, subfamily K, member 6): Kcnk6<tm1Tigm>/Kcnk6<tm1Tigm> PMID:21876070
- Kras (Kras proto-oncogene, GTPase): Kras<tm1(Hras)Rdl>/Kras<tm1(Hras)Rdl> PMID:15864294
- Map3k15 (mitogen-activated protein kinase kinase kinase 15): Map3k15<tm1Hijo>/Y PMID:23250415
- Mir503hg (Mir503, Mir351, and Mir322 host gene): Mir503hg<em1Jina>/Mir503hg<em1Jina> PMID:36929003
- Mirc33: Mirc33<tm1.1Wtsi>/Mirc33<tm1.1Wtsi> PMID:30346946
- Mpv17 (MpV17 mitochondrial inner membrane protein): Mpv17/Mpv17 PMID:10673153
- Nedd4l (neural precursor cell expressed, developmentally down-regulated gene 4-like): Nedd4l<tm1.2Blyg>/Nedd4l<tm1.2Blyg> PMID:18524855
- Nos3 (nitric oxide synthase 3, endothelial cell): Nos3<tm1Plh>/Nos3<tm1Plh> PMID:10652188; Nos3<tm1Unc>/Nos3<tm1Unc> PMID:11457755; Nos3<tm1Gdk>/Nos3<tm1Gdk> PMID:9468189; 2 more
- Nppa (natriuretic peptide type A): Nppa<tm1Unc>/Nppa<tm1Unc> PMID:7839143
- Npr1 (natriuretic peptide receptor 1): Npr1<tm1Mae>/Npr1<tm1Mae> PMID:12124219
- P2rx1 (purinergic receptor P2X, ligand-gated ion channel, 1): P2rx1<tm1Chn>/P2rx1<tm1Chn> PMID:10638758
- Pdc (phosducin): Pdc<tm1Luhe>/Pdc<tm1Luhe> PMID:19959875
- Pnmt (phenylethanolamine-N-methyltransferase): Pnmt<tm1(cre)Xbao>/Pnmt<tm1(cre)Xbao> PMID:17698731
- Pparg (peroxisome proliferator activated receptor gamma): Pparg<tm1Mae>/Pparg<+> PMID:15254591; Pparg<tm1Lja>/Pparg<+> PMID:15716267
- Prkg1 (protein kinase, cGMP-dependent, type I): Prkg1<tm1Hfm>/Prkg1<tm1Hfm> PMID:9606187
- Rgsc433: Rgsc433/Rgsc433<+>
- Rgsc570: Rgsc570/Rgsc570<+>
- Rgsc624: Rgsc624/Rgsc624<+>
- Rgsc665: Rgsc665/Rgsc665<+>
- Rgsc793: Rgsc793/Rgsc793<+>
- Slc12a6 (solute carrier family 12, member 6): Slc12a6<tm1Tjj>/Slc12a6<tm1Tjj> PMID:14532115
- Slc2a4 (solute carrier family 2 (facilitated glucose transporter), member 4): Slc2a4<tm1Mch>/Slc2a4<+> PMID:9334720
- Slc6a18 (solute carrier family 6 (neurotransmitter transporter), member 18): Slc6a18<tm1Mca>/Slc6a18<tm1Mca> PMID:15121838
- Tal1 (T cell acute lymphocytic leukemia 1): Tal1<Hpt>/Tal1<+> PMID:1836514
- Tlr5 (toll-like receptor 5): Tlr5<tm1Flv>/Tlr5<tm1Flv> PMID:20203013
- Vav2 (vav guanine nucleotide exchange factor 2): Vav2<tm1Tnr>/Vav2<tm1Tnr> PMID:17202406
- Vav3 (vav guanine nucleotide exchange factor 3): Vav3<tm1Xrb>/Vav3<tm1Xrb> PMID:16767097
- Vdr (vitamin D (1,25-dihydroxyvitamin D3) receptor): Vdr<tm1Mbd>/Vdr<tm1Mbd> PMID:12122115
- Vgf (VGF nerve growth factor inducible): Vgf<tm1Vlcg>/Vgf<tm1Vlcg> PMID:24497580
- Wnk4 (WNK lysine deficient protein kinase 4): Wnk4<tm1Suc>/Wnk4<+> PMID:17488636; Wnk4<em1Cjc>/Wnk4<em1Cjc> PMID:30765526

Further genes annotated to more specific terms (9):
- Atp6ap2 (ATPase, H+ transporting, lysosomal accessory protein 2)
- Cyp2c23 (cytochrome P450, family 2, subfamily c, polypeptide 23)
- Guca2b (guanylate cyclase activator 2b)
- Klhl3 (kelch-like 3)
- Rcn2 (reticulocalbin 2)
- Scnn1b (sodium channel, nonvoltage-gated 1 beta)
- Sgk1 (serum/glucocorticoid regulated kinase 1)
- Stox1 (storkhead box 1)
- Umod (uromodulin)

Phenotype: hypertension
sustained high blood pressure at a level that is likely to result in cardiovascular disease and/or other pathological states
Identifier: MP:0000231
Parent terms: is a increased systemic arterial blood pressure
Child terms with annotated genes: salt-resistant hypertension (3); salt-sensitive hypertension (9); increased susceptibility to hypertension (1); decreased susceptibility to hypertension (4)
